# intermediate part of r7B

Organism: Mus musculus (genes given as human orthologs)
Source: Harmonizome dataset Allen Brain Atlas Adult Mouse Brain Tissue Gene Expression Profiles
Set type: tissue
Association: gene-tissue associations by differential expression of gene across tissues
Measurement: gene expression by in situ hybridization

High expression (923):
SRP68, CABYR, ZDHHC21, OLIG3, PAQR8, DDB2, SNRPN, MINDY1, SPN, XPNPEP2, TRAF3, POP7, ACACA, OR2C1, SAMD15, PRRG4, FBXO17, PRODH2, UCP3, PCNX3, HILPDA, CETN2, GGCT, C16orf78, IRAK1BP1,
AWAT1, YJU2B, IL12RB1, C10orf62, DSC2, IFT22, SEMA4F, DOK1, KCNRG, RNF7, IRGQ, DDX11, LY6G6D, GRAMD2B, PAPSS2, MAGED1, ALX1, IFNG, SYCE2, PHYKPL, PRR9, PFKFB1, THADA, KLHL25, RNF6,
ZNF597, APBB3, CASP8AP2, BCL2L1, NACC1, KISS1, APLP1, DIS3L, MRPL30, TAF11, GREB1L, TEAD4, ARMCX5, TUBA3E, NMRK1, FAM170B, USP40, SLC35B3, RBM19, KCNMB2, PARPBP, ZNF208, TMC1, TMC4, HPX,
TNNI3K, PTGDR2, RNF222, GPHB5, ACTR5, SIGLEC8, CCDC110, SPTSSA, DMRTA1, RPS27A, PRSS35, OTOP1, IRGM, MAP4K5, KRT35, PPY, OR1D2, DDX27, UBE2W, WWP1, CUL4A, IL10RA, MCM9, LYG2, SH3RF3,
MOK, PASK, ARHGAP42, CCDC8, GPR139, AQP11, TAS2R38, PLEKHM1, C12orf43, POPDC2, RAB29, MGAT4B, PGCKA1, LCN9, TRPV1, OR2T6, CABP4, GALNT1, DCAF8, USP49, FAM209B, AGR2, UMODL1, ONECUT2, TEX28,
PRAF2, ABHD10, SLU7, CMSS1, GSDMD, EGF, CNDP1, PUS3, MED18, PKD2L1, SUFU, CDC50B, EMD, KLF6, GORASP2, DNASE1, ZNF665, GEMIN5, ATP5MJ, COLEC11, TMEM54, SNCG, GSX2, TJP3, UBE3C,
TBX21, SCTR, HMX3, RBBP5, SUPT16H, LOC100505478, NODAL, WDR72, RASGRP3, TAOK2, YTHDC2, RCL1, HSPA12B, AARD, ELAPOR2, RCE1, PPP1R27, PSMB2, NDST2, BCAS3, WNT4, SLC1A7, EPHB4, VCPKMT, CPTP,
CCDC34, BIN3, ZNF341, MSH2, SLC25A11, CRBN, METTL9, HMGB4, DBNL, FRMD4B, SLC35B4, IFNGR1, NPVF, CCDC66, AIF1, H3C8, CYB5B, TMEM192, PIK3CA, AKT1S1, SLC24A4, TLN1, SLC9A6, HAUS2, RBM4B,
STK38L, GTF3A, LTA4H, SNX27, ENGASE, CS, EIF2S3, MSMO1, KPLCE, LRP2, GBX2, EIF4EBP3, PHOX2A, CPSF2, PCDHB1, MUC20, NR2C1, STX17, FDPS, MPP4, UCK1, SNN, ARHGEF1, SPON2, HOGA1,
OCM, ST8SIA4, LOC730159, LIN9, FAM163A, BEND3, IKBIP, WDR89, TAAR2, SH3PXD2A, MRFAP1, DMTF1, ZBTB42, SRP54, SAXO1, RHAG, CARMIL2, HMX1, POU4F1, TTBK1, SNAP29, TAFA5, ADAMTS17, PGC, RTRAF,
COA4, GPR183, KATNA1, FOXA3, SCARB2, KIAA2013, TRMT10B, SHE, INTS11, KAT5, FGFBP3, OR10J5, RNF14, PPP2R3C, SLC10A5, WBP2NL, SMCO2, PDE8A, FAM221A, TUT4, EPS15, KLF7, GAB1, BPHL, TAS2R4,
NME4, MTMR7, AP1G1, TNNT2, KCP, BCAR1, BPIFA3, ZNF112, CDA, METTL26, ATP5IF1, GALNTL5, PEX11A, DDR1, HEMK2, RHOT1, GPRIN2, NUS1, YPEL5, HELZ, MC3R, SPINT4, MOSPD3, TRAPPC4, MLXIP,
FAM174A, GPX2, FUT4, TMEM169, APOA1, TMEM171, PHB1, DIO1, MED19, EPPK1, TRMT13, CLPX, PSMB7, ELAVL1, APOB, LILRB3, QNG1, PLEKHS1, KLHL26, DYNC1LI2, PRPF18, CCM2, ANO2, PRP4K, ELF4,
ELOC, TMEM17, LRR1, CCDC97, MRGPRG, CCNDBP1, TMEM150C, B4GALNT2, ATP5PB, FGGY, PLEKHG4, BYSL, ZFP3, STX19, RRAS, IGF1, RUVBL1, PARVB, ZC3HAV1L, CD3E, RANBP3, IRAK3, CCT5, IL33, TARM1,
MAST4, BEAN1, LMOD2, DNAJC5B, PSMA8, SCN7A, ZNF503, EIPR1, PATL2, SLC27A2, MID1, FFAR4, OASL, UTP14C, SULT4A1, TBATA, NDE1, GPR45, TAF1B, ZFX, HEATR5A, ZNF654, HNRNPR, TRDMT1, TPCN2,
BICC1, MCM8, UCHL1, ANKLE1, IFI16, SMAP2, DEPDC7, RAB13, TADA2B, GBP2, RBBP4, TBX15, PRPSAP1, CLASP1, SMIM12, ZNRD2, EMC10, MSGN1, CLPTM1, TWNK, QPRT, VPS35L, KLHL15, WDR70, DPYSL4,
CSNK1G2, SURF1, ANAPC2, SPRYD4, UBE2E2, FBXL17, TPD52L2, GIMAP8, PLAAT5, CDC16, PCLAF, SLC39A9, SYCP3, PLCL1, TRAF7, SETD7, EMILIN3, FAM170A, RTL8C, TEX30, CYP7A1, THUMPD2, REEP1, ABAT, ISCA2,
NEK3, NDUFAF1, FECH, RNF224, PEAR1, TCF19, TTC34, SMURF1, PRDM10, SERAC1, PRKAA1, MYRFL, CDK5RAP1, C2orf81, ACAD8, TBCD, PLSCR5, EXOSC1, DPEP3, RPS28, ZCCHC17, FASTKD3, MAP2, NEFL, PRDM5,
FHIP2A, ZFYVE9, EBP, CIB3, FSHB, BCAT2, WNT2B, MAPK9, LEPROT, TSHB, ZBTB6, CPXM1, FBXO44, PTCRA, SCPEP1, KIF26B, C18orf32, NAA60, NKPD1, BIRC3, AICDA, POU4F3, NDUFAF2, IL5RA, SC5D,
ATP6V1A, CHM, SLC26A3, PLAC8, CBX8, SNX19, FLOT2, CEP164, DNAH11, RWDD4, JKAMP, PRORP, ATP2C2, RELB, OR4B1, NSDHL, HIKESHI, ALG2, SLC35F6, FRG1, CKAP2L, OR10V1, TMEM50A, FMN1, LYZL6,
MUL1, CD19, CIB2, PKD1L2, DNAH9, CYP2U1, GARNL3, C1orf74, SNF8, SPRYD3, OR1M1, HACD1, DUS4L, GARIN5B, TMEM184B, FOXF1, FAM217A, SLC6A18, NACA, CD164, ZDHHC22, PRRX2, UBR4, KRT4, APOO,
SCN10A, PSMC2, DERL3, FANCA, FBXW2, IDH3G, UBL5, DIP2C, TPI1, PSME3, GTPBP8, NELFB, ZNF879, CCT4, OAZ2, ERVFRD-1, UBE2N, OR13J1, SH3BGRL, DSE, PSENEN, SERINC3, AXIN1, UTS2B, UPK1B,
RTL5, PFN1, VWA5B1, IFT54, FRS3, SGF29, MTOR, PPCS, STMN3, UGCG, LRRC8A, TMUB2, CIAO2A, MUM1, RTN4IP1, ADAM11, SNX30, MMEL1, MSH6, NPC1L1, LRP11, VPS29, SUOX, IL6R, C2orf42,
NKIRAS1, GPER1, LVRN, IHO1, TIE1, PAQR5, PLA1A, TGFBR3, SGSM3, ERICH3, DCK, PMM1, PLIN4, NUPR2, C8orf74, MAP3K20, PCDHGA2, RAP1GAP, PSKH1, CFAP96, TNS1, EXOC3L2, NFE2L1, GAS2L1, NR1H3,
SAE1, HOXD10, RPP30, GLRA2, SUCLG1, KLB, NEGR1, ZNF513, MTF1, SLURP1, MAVS, ZSWIM7, TPMT, RPL13A, KLHDC10, AARSD1, KCNH8, HSPB6, IQCH, PTDSS1, STX18, TMEM43, ABCB8, VN1R4, STK3,
TFPI, VRTN, BIVM, CD80, MAPK11, DND1, TMCO1, TIMM22, FBXO41, CSK, SLC39A13, S100A10, FJX1, FIG4, PTPRT, KCNA3, SPACA4, ARHGEF17, CD46, PIK3AP1, UGT1A6, SFRP2, WDR1, CCS, CCT8,
ISCU, SLC23A3, RIC3, IKBKG, ADAMTS6, CLEC14A, DAP3, NUDT22, PLEKHB2, SLC35F2, PPIA, PTOV1, C1orf146, PSMA7, FASTKD2, TMEM60, CHRNA7, CUL5, CCNO, FASTK, BORCS8, LYRM4, MAPRE1, USP50, ALDH1A3,
VSTM4, REX1BD, BCKDK, PHLDB2, HLX, IFT74, CYP4F2, LGR5, NCS1, ACTR3, SUCLA2, OR13A1, RASSF5, SQLE, DCUN1D1, BCAP31, PHF20, POLR1B, SGPP1, FOXO4, MMP3, DDX60, PSME2, CEBPG, PDCD2,
MCM3, SUDS3, ZNF786, SPOPL, BTNL9, CLSPN, ING1, COQ5, HGS, WDR81, PPP1R13B, AURKB, TMEM225, UBE2Q2, ETV3, CYP2S1, ENPP5, PEX11B, MYBL2, TMED5, MARCHF10, RTL3, WNT8B, MCM6, APCS,
SLAMF1, SLC6A9, ACTA2, NXPH2, FNDC11, GATAD1, PRPF3, ACTB, SLC16A6, PTPRM, ZNF189, SUN3, ATP6V0B, C1QL4, EIF2S2, SKIC3, STUB1, SLC6A15, LRRC8C, OSR2, SPRR1A, CPLX1, GLB1, NPBWR1, FAM149A,
ENTPD6, SSBP1, EPRS1, MGST2, SLC38A1, SPMIP8, CHRNB3, CD164L2, KGD4, ADCY3, PLA2G4A, SNX14, GNG3, TMEM62, TNF, DNAAF9, AURKAIP1, THEM4, JAK3, MRTFA, PAQR7, SLIRP, COG6, ERI1, WFIKKN1,
SIGMAR1, NAALADL1, DRC10, AOC3, SOX13, ZNF358, MIF, VEGFB, AIFM2, SLC38A10, NDRG4, UCK2, PHKG1, AMPD3, ENDOD1, TMEM139, NLRP9, FABP5, PALB2, ZNF827, TAT, C4orf51, TFE3, PNPO, TBC1D12,
ATP6V1E1, PPP2R1B, BTD, IMMP2L, GTF3C4, PSMD7, GLT1D1, EMP2, TPH2, SKA1, RBFA, TOPBP1, MARS1, RNF115, TOR1AIP1, NR0B2, ATOX1, MAP1LC3A, VWC2L, SEMA3B, SRARP, USP13, YIPF7, RANBP1, CTF1,
WDR45, ZNF667, SEH1L, ZSCAN12, ACSL1, GML, RENBP, DAPL1, MGARP, LETM2, TFDP2, MRPL33, PRPF40B, PAX4, NFATC1, CAPN3, RFC1, CEP95, RAP2C, SLC30A9, PARN, POT1, ZC3H7B, SLC40A1, THTPA,
WDR20, BNIPL, PLK3, METTL21C, ARHGAP12, S1PR4, SLC18A1, CLUH, SMG8, MTR, GYG1, CCT3, GBA1, DCDC1, FDFT1, SLC16A12, INVS, INTS15, CCNE2, VEGFD, TMF1, MROH1, RABEP2, ALG1, H1-2,
TLX2, UGT2A3, SHANK2, EIF4G3, SACK1C, MKNK2, TXNDC8, PREB, PIP4P1, PIGF, DYTN, PLLP, FAN1, PTCD2, NDUFV1, APAF1, ADAM19, IMPG2, ESD, LAMTOR1, GPATCH2L, MSH3, MAGEE1, CRLF2, GPR142,
ACAT2, GUCY1A2, ASB11, SEPTIN4, FAM227A, SETBP1, SNURF, TBC1D9B, TAS2R39, DMP1, C8orf58, C22orf23, RPS6KL1, DNAJB4, COXFA4, SLC2A3, STAT1, OR10Q1, JMJD8, AKAP3, TUBB1, NRBP1, TRIB1

Low expression (663):
CHRNA10, RFX4, USP51, TRIM40, HNRNPLL, ASRGL1, C7orf25, RPL37, ZNF648, SLC28A1, INTS14, AMOTL2, SVBP, RTBDN, VEGFA, IFRD1, QRFPR, ICOS, APOLD1, SIGLECL1, TCF4, ETV4, ANGEL1, PROM2, C1QA,
CD68, OLFML3, PGLS, PTPN21, SEC22A, SLC17A9, CDH15, LCN2, DTX4, KIF2B, BICDL2, PCDHGB5, MMRN1, PRR3, IL31RA, ZNF426, UNC45A, TTYH1, S100A8, LTBP4, TTC13, EDNRB, C11orf68, NGEF, MRPS17,
BCAR3, CENPT, KCNK16, LRRC40, ART1, VSIR, TNPO1, MFAP5, RNASE4, TM4SF1, SIX6, CCL24, LONRF3, HP, LPP, GATA5, DUSP29, HTRA4, POP4, UVRAG, FAM20A, VPS45, EMILIN1, SESN2, KCNIP3,
CDC42SE1, FMOD, SNX18, SLC7A11, FGFBP1, VMAC, PDE6A, H2BW2, ARHGAP29, NUP107, POLE, C1QC, WASF2, PCDHB4, NMD3, CLIC3, ST8SIA2, TREM2, ASPN, SOX14, EFCAB6, METAP2, EYA3, GNB4, CD300A,
CBFA2T3, PTGES3L, AGBL5, HACL1, ZBTB34, BCL9, EYA1, MPV17L2, KCNJ4, SNX24, MYO3A, METTL25B, MCOLN3, MYADML2, PCNX4, SYT6, ARSI, TRPS1, FTH1, MYT1L, SIKE1, CSTF3, RNF8, SUGP2, OR13C8,
KCNJ9, LINGO3, SLC60A1, KCNK18, ACSS1, TJP2, KCNF1, CHRND, SIGLEC1, PCED1B, SH3RF2, FAM81A, STX3, TTC23L, HMBS, RNF133, ST14, DEPDC1, CCNB3, PLEC, CNFN, SAA2-SAA4, GPSM1, SQOR, ENG,
DNAI4, TMC8, WIPI1, CHRNG, BMPR1A, NOTO, JMJD6, TET3, SPTBN1, VAMP7, ARX, LSM11, INPP1, ZMAT1, DTX3, SMARCD1, PIK3R6, EXOC3L4, MPP3, SAMD8, PCDHGA10, UBE2I, ZNF416, ARHGAP1, UQCC4,
FOXP3, TDRD6, SLMAP, PLCG1, MAP3K1, ABCA9, ZC3H12A, IGFBP7, KCNH5, CYP20A1, HVCN1, COMMD7, NGF, ANKRD45, GPR162, RLN3, PER2, TSPAN15, EPYC, CABP5, PRDM16, WNK4, CCDC57, ASPSCR1, TRIL,
FAM133B, PPP1R16B, FZD7, WDR83, SASH1, CBFA2T2, UTP11, PHC1, SEPTIN1, DMRTC2, NME6, DOCK2, C11orf65, PABPC4L, HHIPL2, NUP214, IL2RA, DNAJC28, AXIN2, EDEM2, MON1B, AREG, VWA3B, LENEP, HMGN1,
H2AZ2, S100A1, SLC19A3, PLAGL1, NRM, NUP88, CCIN, LTBP1, CD37, SLC27A1, LRRD1, SOWAHD, KDM3A, RNFT1, ITGAV, HNRNPH3, MFSD1, SLC17A7, NCK1, KLHL6, PTBP1, HMG20A, PDZD11, RSPH4A, CENPE,
POGK, KCTD11, FGD3, AOAH, CD200R1L, PPT2, MAN2C1, RAI14, PCED1A, ERRFI1, PITPNM2, EEF1D, NTN1, IGFALS, EIF4B, CDK7, SFRP5, SVEP1, MERTK, WBP11, TCF3, NUDT2, MUC15, BSX, PTPRZ1,
PWWP3B, PABPN1L, SEC61A1, ZDHHC7, TMEM263, ITIH4, COPG1, CCDC59, RPL21, ARHGAP23, ZMYND10, SMTNL1, CDK5R1, ABHD13, CTU1, CNTN3, KDM5B, ALPL, INPPL1, RRS1, MCUR1, FAAP20, EGFR, NEURL3, HSF5,
EEF2KMT, FBXO4, SCARF2, IFIT1B, ZMYM1, PLK2, FIGLA, BTG2, EFCAB14, CD44, MAK, CILK1, CYBA, TNFRSF1A, TAF3, PSAP, SLC52A2, SPATA46, ROM1, KALRN, DCTN5, TSGA10IP, GLI2, TACC3, PRKCQ,
SET, FBXL8, CIC, DDA1, DDO, SYNE1, CDT1, NPR2, STXBP5, CD47, RANGAP1, ODAPH, TMEM174, FGFR4, DOCK3, BAZ1B, HR, MRC1, AMN1, TMEM132A, GPBP1, DCHS1, BPTF, ESAM, BBIP1,
CDK13, ZNF91, WHR1, SLC15A1, THOC1, DCLRE1A, MRPL53, MED16, POFUT3, KDELR1, GJC1, UACA, CDC42BPA, ANKRD53, FHIP1B, HSF1, COL1A2, CLPB, DOK2, NFKBIZ, ARHGAP31, CLK4, U2AF2, MAFF, DYNLT1,
SNAI2, RAB17, WNT5B, TAFA2, SCN5A, ARNT, TBPL1, CXCL12, PAWR, PABIR1, SEBOX, NDFIP1, AKR1C4, NUSAP1, IL38, DLG1, DIS3L2, AGXT, PCDHGB7, MYCBP, MEGF10, ITGAM, PPP4R3B, SYS1, SPINDOC,
DNMT3L, SLC6A1, CD38, EMSY, UNC5C, MTCL1, NSG2, CARNMT1, FAM32A, CLDN5, TARBP2, SNX13, CNNM4, SLITRK5, TEX13A, NUP35, WFS1, PTHLH, ACOT1, ITGB8, CKAP2, RHOT2, GNG5, HTRA3, DDX39B,
FAM107A, RP1L1, TRIM60, CTNNB1, GJD3, SLC46A3, TNRC18, SND1, GLDC, ACOXL, WNT3A, KLF5, RASD2, ETFBKMT, IL10, CSPG4, FGF3, RGS13, SLC6A12, KCNN4, THNSL2, COLEC10, AQP7, NEU3, DSC3,
HNRNPDL, PGPEP1, SOX2, DTNB, SUMO2, ANO1, KY, SPATA2L, SPIDR, ARG2, XPO5, BHLHA9, ABCC4, THBS4, CRYZ, CAVIN3, PPDPF, ARHGAP45, E2F7, PTPRC, DISC1, ADRB1, ZSCAN5B, TRPA1, TNXB,
MPRIP, MYOG, SYK, RASL12, CDX1, AP4E1, TCAP, PNISR, PPP1R17, MCM7, RHOBTB3, GPD2, KIRREL1, PDXP, EPHX4, THOC2, TMPRSS15, IFIT1, ANAPC1, TMEM232, SLC35F1, AMZ2, INHA, ZBTB2, TSPAN14,
MORN4, KLF4, SSTR4, NCKAP5, CYB561, MARCHF7, PEMT, SLC39A4, PTPN7, ELL, CDH5, NWD1, SLC29A3, CPT1B, ATN1, CA12, IL36R, PHKA1, CMKLR1, MEOX1, FOXD1, PIWIL2, MOSPD2, PAX1, PNPLA1,
UGT1A1, REV1, MIF4GD, C8G, AGBL3, CNOT2, P3H3, CTPS2, FZD5, PLCXD3, VWA2, CTNNA1, TEX38, GDPD2, ZKSCAN5, TAS2R13, SH3PXD2B, SRSF6, EED, ZSWIM8, CCNT2, SYT14, MRI1, ZC3H10, MYLIP,
MTARC2, SLC16A2, MAP3K12, RUNX2, EIF2AK2, SMARCAD1, CTDSP2, PODNL1, NCOA1, OXSM, AGER, NXPH3, ATP10A, PTK2, PRPF19, SCAMP2, KIRREL3, ATXN3, PDLIM5, TIA1, RSL1D1, CHIT1, TBC1D10A, PLEKHA5, CARF,
USP6NL, DIABLO, TREX2, CERT1, ADAM32, FOSB, ARCN1, USP2, ALDH3A2, CAPG, RPL7L1, GZMH, SSUH2, HMGCL, AFAP1L1, API5, LANCL1, CHMP7, DCLK2, ZNF569, FGR, SLC25A29, CDK2, LZTR1, UBTD2,
MRPL48, JMJD1C, SPINK1, ADGRB1, TMEM100, MTG2, CEP295, MYO1B, SNTB2, SAMD7, ZP1, LRATD2, ARHGEF18, XRCC1, SHISA7, B2M, AGPAT1, FRAT2, CGA, PSD2, PCID2, TES, ARL5C, TXNDC9, S1PR3,
CERS6, SOBP, UBTD1, RPL22, CCND2, ACOT2, ZNF281, KANSL1, MSANTD1, DPEP2, JPH2, C19orf38, LILRA5, C5orf52, SERINC2, TYROBP, CNKSR3, LOC646862, LPAR4, PLEKHG5, IVNS1ABP, OPN1LW, CLIP2, SLC10A2, CCDC73,
SMYD5, GTF2A1L, CTCF, THPO, TRIM17, INTS13, NAA40, ELP6, LEF1, PLEKHA2, EHBP1, GRIN2B, LTAP1
